Phenotype: germarium region 2
Species: Drosophila melanogaster
Database: FlyBase phenotype annotations (phenotypic class, or the anatomical structure affected)
Description: Large middle portion of the germarium that contains 16-cell cysts.
Identifier: FBbt:00004869
Parent terms: is a portion of tissue; is a female-specific anatomical entity; part of germarium
Child terms with annotated genes: germarium region 2a (2); germarium region 2b (9)

Genes whose perturbation gives this phenotype (3):
- Bruce (BIR repeat containing ubiquitin-conjugating enzyme): Bruce<E16> PMID:18794330; Bruce<E81> PMID:18794330
- Atg1 (Autophagy-related 1): Atg1<Δ3D> (germline clone, nutrition conditional) PMID:18794330
- Dcp-1 (Death caspase-1): Dcp-1<Prev1> (nutrition conditional) PMID:18794330

Further genes annotated to more specific terms (10):
- cher (cheerio)
- mt:CoI (mitochondrial Cytochrome c oxidase subunit I)
- hh (hedgehog)
- Lar (Leukocyte-antigen-related-like)
- Ppcs (Phosphopantothenoylcysteine synthetase)
- tsu (tsunagi)
- BicD (Bicaudal D)
- da (daughterless)
- par-1 (par-1)
- slmb (supernumerary limbs)
